# Sin3-type complex (GO:0070822)

Organism: Mus musculus
Source: miEAA, GO Annotations indirect mature

microRNAs (5):
mmu-miR-1306-3p, mmu-miR-15a-5p, mmu-miR-17-5p, mmu-miR-1894-5p, mmu-miR-301b-3p
